Organism: Homo sapiens
Source: Probes & Drugs

Targets (5):
- KMT2A (lysine methyltransferase 2A): biochemical pActivity 4.4
- IMPA1 (inositol monophosphatase 1): biochemical pActivity 4.8
- KDM4E (lysine demethylase 4E): biochemical pActivity 4.5
- CYP1A2 (cytochrome P450 family 1 subfamily A member 2): biochemical pActivity 4.4
- MEN1 (menin 1): biochemical pActivity 4.4

Compound: (R)-4-CARBOXYPHENYLGLYCINE
